# negative regulation of cell communication

Organism: Mus musculus
Source: Gene Ontology annotations
Aspect: biological process
Further genes annotated only to more specific terms: 1652
Evidence codes: IEA electronic annotation

Any process that decreases the frequency, rate or extent of cell communication. Cell communication is the process that mediates interactions between a cell and its surroundings. Encompasses interactions such as signaling or attachment between one cell and another cell, between a cell and an extracellular matrix, or between a cell and any other aspect of its environment.

Genes annotated directly (3):
- Pten (phosphatase and tensin homolog): involved in, IEA
- Hmgcr (3-hydroxy-3-methylglutaryl-Coenzyme A reductase): involved in, IEA
- Inha (inhibin alpha): involved in, IEA

Identifier: GO:0010648
Parent terms: is a regulation of cell communication; is a negative regulation of cellular process
Regulates: negatively regulates cell communication
Child terms with annotated genes: negative regulation of signal transduction (1521); negative regulation of cell communication by electrical coupling (2); negative regulation of hormone secretion (108); negative regulation of synaptic transmission (62); negative regulation of transmission of nerve impulse (11); negative regulation of Wnt protein secretion (1); negative regulation of retrograde trans-synaptic signaling by neuropeptide (1)
